Fatty-acid amide hydrolase 1 (FAAH1)
Therapeutic Target Database, patented-recorded target

Gene: FAAH1
Synonyms: Oleamide hydrolase 1  of mouse; Oleamide hydrolase 1; FAAH; Anandamide amidohydrolase 1  of mouse; Anandamide amidohydrolase 1
Class: Carbon-nitrogen hydrolase
EC number: EC 3.5.1.99
Function: Hydrolyzes polyunsaturated substrate anandamide preferentially as compared to monounsaturated substrates. Degrades bioactive fatty acid amides like oleamide, the endogenous cannabinoid, anandamide and myristic amide to their corresponding acids, thereby serving to terminate the signaling functions of these molecules.

Drugs by highest clinical status
Patented: Piperazine urea derivative 2 (inhibitor); Carbamoyl oxime derivative 1 (inhibitor); Carbamate derivative 6 (inhibitor); Carbamate derivative 5 (inhibitor); Carbamate derivative 4 (inhibitor); Ethylaminopyrimidine derivative 1 (inhibitor); PMID26413912-Compound-84 (inhibitor); Carbamide derivative 1 (inhibitor); Pyrimidinyl ethylenediamine derivative 1 (inhibitor); Carbamate derivative 2 (inhibitor)
